Organism: Homo sapiens
Source: GTRD 20.06
Method: at least one ChIP-seq meta-cluster of the factor in the promoter, -1000 to +100 bp from the transcription start site

Bound genes (420):
AC008760.2, AC013726.1, AC018653.3, AC021016.3, AC025048.1, AC087388.1, AC092171.4, AC092675.2, AC092720.1, AC103952.1, AC118344.1, ACAP3, ACD, ACSL6, ACTL6B, ACVR2A, ADAM29, ADAMTSL5, ADAR, ADCYAP1, ADGRB3, ADGRG1, AKAIN1, AL136295.2, AL355810.1,
ALB, ANAPC11, ANKRD13A, ANKRD23, ANKRD24, ANKRD34C-AS1, ANXA2R, AP3B2, AQR, ARFGEF2, ARSA, ASPHD1, ATP13A2, ATP6V1B2, B3GNT2, BAHCC1, BARHL1, BDNF, BICDL1, BISPR, BRD4, BRD7, BSG, BST2, BSX,
BTN2A1, BTN2A2, C17orf58, C3orf18, C4orf46, CA10, CA15P1, CABP1-DT, CACNG2, CADPS, CALB1, CARTPT, CASKIN2, CCDC13, CCDC136, CCDC159, CCDC71, CCDC92B, CCN1, CDC37, CDH23, CDK5RAP1, CDK5RAP2, CELF3, CELF6,
CENPN, CHCHD4, CHD9NB, CHGB, CHRNA4, CHST10, CHST8, CIMIP5, CLK2, CLSTN3, CMC2, CMIP, CNIH2, CNTNAP2, CNTNAP5, CNTNAP5-DT, CPLX2, CRIP2, CRMP1, CRYBA2, CTDSP1, CTDSP2, CTXN2, CYB5R4, DAO,
DAPK3, DAXX, DDX25, DGKD, DIABLO, DISP3, DLG4, DNER, DNMT3A, DPF1, DRD3, DUSP7, ECM1, ECSIT, EFHB, EMC9, ENSG00000063587, ENSG00000120709, ENSG00000213204, ENSG00000214465, ENSG00000215790, ENSG00000224896, ENSG00000225640, ENSG00000225670, ENSG00000229666,
ENSG00000234688, ENSG00000235494, ENSG00000235628, ENSG00000236255, ENSG00000242142, ENSG00000253477, ENSG00000254536, ENSG00000254929, ENSG00000257129, ENSG00000259235, ENSG00000259755, ENSG00000261439, ENSG00000264575, ENSG00000265179, ENSG00000267001, ENSG00000267036, ENSG00000267750, ENSG00000269546, ENSG00000270299, ENSG00000272657, ENSG00000278778, ENSG00000278876, ENSG00000278922, ENSG00000279084, ENSG00000279663,
ENSG00000279708, ENSG00000280403, ENSG00000280426, ENSG00000283619, ETFDH, EVA1B, EXOC3L1, FAM20B, FAM222A-AS1, FAM237A, FAM89A, FBLL1, FBXL15, FCHSD2, FCMR, FGF12-AS2, FGF18, FLJ33534, FZD1, FZD2, GALNT11, GDAP1, GDAP1L1, GDF11, GFI1B,
GFPT2, GGT1, GIT1, GLRA1, GNAS, GNB2, GPR108, GPR158, GPR19, GPR6, GRM1, GRM2, GSE1, GSX1, HDDC2, HEMK1, HEXIM1, HHATL, HHATL-AS1, HLA-E, HNF4A-AS1, HNRNPAB, HRH3, HS3ST2, HSPD1P12,
HSPG2, HTR1A, HTR5A, ICMT, ICMT-DT, IFI6, IGFL4, IGSF10, IQCN, KBTBD4, KCNB1, KCNC1, KCNC4, KCNH2, KCNH6, KCNIP1-AS1, KCNK12, KCNN4, KCNQ2, KLHDC9, KRT10, KRT86, KSR1, LACTB2, LHFPL4,
LHFPL5, LINC00485, LINC00964, LINC01586, LOC100420879, LOC102723305, LOC102723536, LOC107984643, LOC107984851, LOC124904687, LOC124907890, LRRC20, LTBP3, LTBP4, MAD2L1BP, MADCAM1, MANEAL, MAPK11, MAPK8IP2, MARCHF4, MARF1, MAST3, MAST4, MDGA1, MEF2A,
MFSD12, MIR1224, MIR551A, MIR7-3, MIR7-3HG, MIR9-3HG, MOGS, MRPS6, MVB12A, MYO1A, NALF1, NDUFS3, NECAB2, NEUROD4, NKAIN1, NKAPD1, NMBR, NOS2P4, NPDC1, NPPB, NR4A1, NRSN2, NRSN2-AS1, NRXN2, NSG2,
NXPH1, NYAP2, OGDHL, OR1AB1P, OSBP2, OSER1, OSER1-DT, P2RX6, P3H3, PAOX, PAQR4, PARD6A, PCSK1, PDE4C, PGBD5, PHC2, PHF21A, PIH1D2, PIK3R3, PITPNC1, PKMYT1, PLA2G4C, PPM1N, PRLHR, PRSS27,
PSD, PSPC1, PTCH1, PTP4A2, PUS3, PYGM, RAB39A, RAC1, RCC1L, RESP18, RHBDF1, RIMBP3, RIMKLA, RN7SKP92, RNA5SP242, RNA5SP243, RNA5SP60, RNFT2, RNVU1-26, RPH3A, RPL18A, RPL23AP71, RPS29P25, RTN4R, RUNDC3A,
RXFP3, RXRB, SCAMP5, SCG2, SCG3, SCGB2A1, SCGN, SCML2, SCRT1, SCRT2, SEMA3B, SEZ6, SEZ6L2, SGSM1, SIRT4, SLC12A1, SLC16A5, SLC25A13, SLC35F1, SLC35F2, SLC39A3, SLC4A1AP, SLC5A3, SLC8A2, SMAP2,
SMG8, SNAP25-AS1, SP8, SPICP4, SRRM3, SS18, SSBP1, SSBP2, SSH1, STK35, STMN3, STXBP5L, SULT2B1, SUPT16H, SUPT7L, SVOP, SYN1, SYP, SYT14, SYT5, SYT7, TBC1D10A, TCF3, TCP11L2, TFAP4,
TJP3, TKT, TMEM120B, TMEM145, TMEM179, TMEM181, TNRC18, TPH2, TRAK1, TRIM69, TRIP10, TRPC7, TSEN54, TTC9B, TUBA3FP, UBE2I, UBE2V1P4, UBE4B, UBR3, UNC80, UTP4, VGF, VIM, VIM-AS1, VIP,
VPS37D, VPS54, VRK3, VSTM2L, VTN, VWA5B2, WDR24, WDR90, WEE2-AS1, WIZ, WRAP53, XKR9, YBX1P7, YIF1A, Y_RNA, ZCCHC24, ZDHHC24, ZNF280B, ZNF579, ZNRF3

Factor: MIER1 (MIER1 transcriptional regulator)
